Set: FLII
Species: Homo sapiens
Database: Harmonizome dataset Pathway Commons Protein-Protein Interactions
Description: flightless I homolog (Drosophila). This gene encodes a protein with a gelsolin-like actin binding domain and an N-terminal leucine-rich repeat-protein protein interaction domain. The protein is similar to a Drosophila protein involved in early embryogenesis and the structural organization of indirect flight muscle. The gene is located within the Smith-Magenis syndrome region on chromosome 17. [provided by RefSeq, Jul 2008] (NCBI Entrez Gene Database, 2314)
Link: http://www.ncbi.nlm.nih.gov/gene/2314
Set type: interacting protein
Association: protein-protein associations from low-throughput or high-throughput protein-protein interaction data
Measurement: association by data aggregation

Genes (1109):
PTPN6, RAP2B, PPT1, DIAPH1, RANGAP1, GEMIN4, SUGT1, NEDD1, RHOT2, STK10, FRG1, PKN2, SEC31A, LRRFIP1, SNX8, NEK9, CFL2, RRBP1, PTBP2, MAPK13, SPTAN1, SH3GLB2, CDK17, TLN1, KRT80,
SEPTIN2, COG3, NPM1, STAT5A, VPS26A, HRNR, VPS35, SACK1D, RPL4, DOP1B, IARS1, HSPA9, AIMP1, HNRNPL, DDX39B, RAB1B, SNX27, ACTN4, SNX17, ARHGEF17, HAUS1, MAP3K11, DGKQ, DCTN2, GSTM3,
HSPA8, PAN2, ANP32A, PLS3, RPS10, RPS23, RARS1, DUSP3, COPZ1, GOSR1, SNX1, TFIP11, DOCK1, OPTN, PDCD4, RAN, WASHC5, GOLGA7, ERGIC2, S100A9, RCC2, MAP1S, ZMAT5, GALC, SNAP23,
NSUN2, KARS1, MOSPD2, ZW10, TMTC2, KPNB1, SYK, TUBB3, GRIA4, RPL26, ITPR3, ARL5A, RPS25, TMED1, SNX6, RB1, TCP1, UPF1, TEX15, GRIP1, GSK3B, NUMA1, GSTP1, SPECC1L, PSMC2,
HTRA1, GOLPH3L, TFG, RPL31, VPS29, SYNJ2BP, SNF8, NAP1L1, EIF4G1, EWSR1, IGF2BP3, STIP1, CAT, ATR, APC, SNX15, LGALS3BP, DHX15, SUPT16H, DSG1, FLNA, SNX14, TBC1D17, TBC1D10B, CAMSAP2,
CIB1, PRPF19, PHF5A, IPO7, NUDC, OTUD4, SCAMP2, TMEM33, GPRC5A, EPHB2, TSG101, SEC61G, KRT9, TAP2, CHUK, MYLK2, MYH10, HNRNPH1, CD59, CARM1, PABPC4, GCN1, STX18, STX7, IKBKG,
RPL7A, ARFGEF1, VPS45, RUVBL1, HERC1, MARK4, RPL5, NOL8, VAPB, CAMK2G, PIK3R4, EIF3A, RPL12, SUMO2, CSNK1A1, CSNK1D, UBB, CDK5, ACACA, PCYOX1, RPSA, PHLDA3, SF3B2, PITPNA, WDFY3,
RPL3, DYNC1I2, ATP2A2, HSPH1, TUBB, RPS20, ITPK1, AP3D1, PDCD6, TUFM, YWHAE, RPL18A, SNTB2, HIRA, HLTF, S100A6, CLASP2, RALY, PPIA, HSP90AB1, FNBP1L, CALR, VRK1, SCN3A, GMFB,
ARHGAP1, RTCB, SERPINH1, EIF3B, RPS14, SIK2, CDC42SE2, RFC2, CDK3, ILF2, COPB1, DDX5, SDF4, DSC1, MARK2, HAUS3, TAOK3, HSPA1L, AP3B1, FLNB, HNRNPK, YKT6, CLTC, ARHGEF26, SURF4,
ATP6V0C, KRT15, RPS6KA4, CAMK2D, CBR1, RPS7, SELENBP1, KLC2, PPP2R1A, GNA11, NUDCD3, KIF11, LARS1, STAM, RPS11, PPP1CA, PLEKHF2, RUFY1, STK4, SCRIB, RNPC3, KRT4, PPP5C, FYTTD1, BRCA1,
TRAPPC5, ACTR2, EXOC2, CDC42, ATP6V1E1, SRRM1, TCF20, SACM1L, CAMKK2, ERBB3, STXBP3, HSP90AA1, HTT, VTA1, COPE, ARL6IP1, DAPK3, SKP1, GAK, EIF3L, RPL27A, SNX7, RAB21, ACOX1, UBC,
VCP, VPS39, ANXA6, VPS18, RHOG, GRB2, PDS5A, TMED2, SNRPD2, RPS6KA6, RPL35A, ARHGEF1, TBC1D4, GIPC1, NMT1, KIF5B, RSU1, TRIM28, DHX9, SNX3, SF3B4, ANAPC7, GOSR2, EEF1G, PSMD12,
SCIN, PTGES3, HGS, RPS26, LANCL1, SCAMP4, CAPRIN1, PIK3R1, PDIA4, RAB13, COPB2, LIMA1, PPP1CB, KHDRBS1, RPS16, RBMS1, SNRNP48, CCT3, LMO7, AP2B1, SH3BP1, STAT3, EPRS1, TUBA1B, PITPNM1,
CDK1, RPS6KA5, ARFRP1, ANXA1, PSMA7, YBEY, TMED9, PSAP, FBXO25, FUS, ANKFY1, STAT1, SNX12, RPN1, GNL3, STX3, ARAF, HADHB, ARHGEF10L, PTP4A1, PSMC1, MAGOH, RPS3A, DYNC1LI2, APPL2,
STK38, FASN, RPL24, DDB1, KRT1, NF2, FKBP5, SEC22B, PTPN11, KLHL40, PTPN9, MON2, PGAM5, TTI1, DDX20, HSPB1, KNTC1, RAB2A, RPL27, GYS1, DYNLL1, TELO2, DNAJC13, TP53BP1, PICK1,
XPO4, RPS2, ADGRV1, PRMT1, PCM1, VAMP3, DYNLL2, CTTN, ILF3, IST1, PPP6R3, RPS21, CELF1, HIP1R, TTC9C, GOLPH3, CTNNB1, HDAC6, KRT8, KRT5, SNAP29, PRKAB2, SF3A1, ARL2, AURKA,
TANK, ATP5F1B, KRT78, HMGB1, BCAP31, PRKAA2, NAT10, ARF6, RPAP3, EIF1AX, CALD1, H4C6, LARP4B, EPB41L5, NSF, HSP90B1, DARS1, SVIL, TNFAIP8, RPL17, RABL2A, TMOD3, MAD2L1, SPR, STX12,
FLG2, MYL6, PLEK2, RPS24, SCAMP1, CHLSN, PCMT1, BLOC1S4, PSMA6, SACK1H, SPTBN1, SRP14, YWHAH, GRTP1, SNX5, PRKAG1, SUB1, OSBPL8, KRT6B, ARCN1, GAPVD1, YWHAQ, VPS11, KRT17, PSMC4,
MYH2, LEMD3, CELF2, HNRNPA3, WASHC4, RPS12, SFPQ, FERMT1, CORO1B, ERBIN, GSK3A, RHOA, HNRNPD, PPL, RACK1, RPLP2, MPRIP, ACTC1, REPS1, LSG1, IDS, NIBAN2, EXOC1, MAP2, OSBP,
H2AC19, TTC19, SERBP1, ABR, TNPO1, TNIK, SACS, H1-4, ARHGAP17, CCM2L, GEMIN5, TGM3, CCT4, RAB20, RPS5, ESR1, RAB7A, PPP2R2A, PTK2, BANF1, ACTG1, SLC30A9, COG4, SRSF10, PRPF8,
OSBPL3, RPS28, NARF, PRMT5, SEC61A1, GDI2, COPA, SYNPO, TSC1, PRR14L, TRAPPC4, RRP36, SGK3, CHMP2A, SF3B3, DNAJA2, PTK2B, HSPD1, PABPC1, STXBP2, MELK, TENT4A, MYL12A, DTNBP1, MLEC,
VAPA, ARPC3, RBM14, SHMT2, HNRNPC, ALB, FSCN1, CDC42EP1, CCT6A, PRKAG2, RPL18, SLC25A3, DGCR8, ALYREF, LRRFIP2, GSN, ATP6V1B2, NKIRAS2, SF3B1, OGT, RAB35, ACSF2, GTPBP1, GOPC, NAPG,
LAMP1, EXOSC10, CSE1L, URI1, AZI2, XPOT, MATR3, FMNL1, FGD4, H3C2, EXOC4, CTSA, HOOK1, CTNNA1, EHD4, DDX6, ATP5F1A, MYOF, CDC42BPB, WASH2P, PKN1, RPL11, CAVIN1, IRF9, ARHGAP18,
ARFGEF2, XRCC6, CFL1, SMC4, SGPL1, NOP2, ACTR3, TOMM34, STOML2, PMF1, VIPAS39, DDX21, NAPA, TRIM21, GSTM1, SNRPD3, PIM1, CEP97, MVB12A, STK3, BAIAP2, ATP6V1A, EXOC7, NONO, SETX,
CDC42BPG, NAAA, HSPA1B, PRKCA, TARDBP, AP2A2, EFTUD2, MTOR, SNX9, MOB1B, ILK, PSMB4, PSMC6, RPS8, RRAS2, RBX1, CISD2, SFT2D2, RAB5B, MYO6, CHEK1, EPB41L2, MAPK14, RPL23A, RAP1A,
RAB8A, CSNK2A1, SEPTIN9, HNRNPU, PRKAA1, TRAIP, SIGMAR1, STEAP3, BAG2, PAWR, ELMO3, MYO1B, BBS9, STX4, MAPK3, SNX2, PLA2G4A, DDOST, RHOT1, POLR1C, SNRNP200, HNRNPH2, TAB2, PDZD8, CAMSAP3,
VPS37B, DNM1L, VPS25, IQCB1, MVP, MYO1A, TUBA4A, SYNCRIP, UGDH, TAOK1, SCFD2, PIMREG, SEPTIN8, DUT, RPL10, RPS6KA1, PSMD4, STX5, PSMD11, SNX4, RHEB, CSNK1E, GOLT1B, TUBA1C, RIN1,
ACTB, RPL19, RPL7, HSD17B4, RBBP7, DYNC1H1, RIC8A, MAP2K4, SSBP1, UNC45A, CCT2, ZFPL1, MAPK8, AURKB, NF1, GTF2I, RPL8, HNRNPR, PLEC, ABLIM1, ULK3, ALDH3A2, ATP6V1H, DYNLRB1, TAF15,
RPLP0, EIF3G, DSP, CAB39, RHOF, KRT13, CLN5, ARPC1A, SMC3, KRT14, CCNT1, KRT19, IGF2BP1, RMND1, SNX13, SRPK1, PHGDH, RPS9, TNK2, PPP1R9B, PUM1, RPS6KA3, UACA, VPS28, ACTL6A,
TJP2, MYO18A, MARS1, RAB3GAP2, VASP, RPL13A, EIF3E, RINT1, SEPTIN11, ACTN1, MYBBP1A, OSBPL11, VPS16, S100A8, AP2A1, PRPF3, ENKD1, USO1, RFC4, RPL15, TNK1, PDCD7, CASK, CKAP4, ARPC2,
RPL21, TPM1, ZWILCH, MYD88, CDK11A, RPN2, CDIPT, IQGAP3, PDLIM7, VAC14, ARAP3, SCARB2, PSMA2, EPPK1, SHD, OXSR1, RPL10A, ACAP2, RPLP1, ECSIT, BLOC1S1, ARHGEF2, FKBP4, DST, MRE11,
TAP1, EXOC5, AP3S1, RRAS, LYN, SEC61B, CPLX1, STARD7, TBK1, CBLB, WDFY1, GADD45GIP1, VPS51, AAK1, LAGE3, PPM1B, BACH1, MYO3B, ABCD3, LUZP1, SH3GL2, KLC4, TMED10, ERI2, ATP6V1D,
TBC1D15, ARPC4, VPS33A, KTN1, CNOT6, POLR1A, SOS1, TUBGCP2, RAB43, HIP1, PRKAR2A, TRIM33, RALB, URGCP, TGFBRAP1, VAV3, DDX1, EIF3C, SCAMP3, RPS4X, BIN1, TRAPPC3, TAOK2, STK39, ASAH1,
UNC93B1, EIF3D, PRKCD, TBKBP1, EIF4G2, PIGK, BNIP1, GAPDH, EHD1, HMMR, PTBP1, AXIN1, XPO1, TBC1D9B, PPP3CA, CHP1, RAB1A, TTC4, WDR1, RPS27, STUB1, CKAP5, AP1S1, CHORDC1, PSMD13,
DCD, RPS15A, JAK1, ERLIN2, RAB25, IQGAP1, ABLIM3, HNRNPA1, SQSTM1, ARHGAP8, ARPC5, NEU1, RANBP1, MYO1C, PLCE1, LAMB2, LUC7L2, YWHAZ, VPS36, DIAPH3, GRWD1, FBXO22, RBM4, PRKCSH, PSMA4,
KLC1, RACGAP1, ARG1, CLCN7, NCAPG, MARK3, PTPN1, HNRNPM, CAD, ERGIC1, PSMD2, RPL37A, KRT16, PPP2R1B, PRKDC, DDR1, ANXA2, LIN7C, SMC1A, VAV2, EXPH5, SEPTIN10, ATG3, ARL15, DLST,
EIF4A3, JUP, TUBB4B, RAB9A, TAB1, RPL23, HNRNPUL1, IMPDH2, PRKACA, IKBKE, STRAP, RPL14, EZR, PDS5B, YBX1, MDN1, XRCC5, RPS6, RALA, CCDC77, FAM120A, PUF60, EGFR, NUCLEOLIN, LMNA,
SLC25A4, SEPTIN7, PACSIN2, DYNC1LI1, EEF1A1, HNRNPF, ARL8B, TXLNA, USP19, SPECC1, PPIH, EIF3H, EXOC3, ATP6V1C2, HSPA5, QARS, MAP1B, AP2S1, SMARCA5, FIG4, PTBP3, HACD3, CDC23, SHC1, BCLAF1,
EEF1D, CACYBP, SRP9, EXOC6, PCMTD2, GOLIM4, SH2D3A, STX17, PSMD1, DLAT, HNRNPA2B1, CAMK1D, SNAPIN, KRT6A, LRBA, ANXA9, KRT18, SH3GLB1, EIF3I, RAC1, RTRAF, MAPK1, SMAD4, LAMP2, PLIN3,
CSNK2A2, CHMP6, RPS19, AIMP2, GNAQ, PLEKHA1, PDPK1, PRPF6, CDC14A, ELAVL1, XPO7, RPL13, TPR, PCTP, THRAP3, AP3M1, YWHAG, MSH6, CALM1, TAGLN2, STAU1, KRT77, BLOC1S2, GM2A, WLS,
SPC25, CALCOCO2, NEK6, SEL1L, RPL30, AHNAK, RAB18, LAMTOR3, PRKAB1, TPM2, NCSTN, HLA-B, RAP1GDS1, NUAK1, XIRP1, LARP1, DLD, SMAD2, RB1CC1, PSMC5, GOLGB1, CUX1, RPS13, RPS3, SUGP2,
CROCC, DOCK5, ABI1, CDC37, KRT7, AHSA1, FGD3, CAPZB, POLR2E, GANAB, RPS29, STAT6, ROCK1, RUVBL2, FER, GBA1, NEXN, CLPB, TBC1D1, PHB1, AP2M1, EIF4A1, SMU1, CCDC117, HAX1,
EIF2B3, RANBP2, AGK, SIK3, PSMC3, HOOK2, MAPKAPK2, PSMD3, CORO1C, USP9X, SCYL1, GBF1, PHLDA2, CLTA, BMP2K, ATAD3A, TM9SF1, MAP2K2, H2BC9, NQO2, MCM2, EXOC8, USE1, COG5, RPL22,
YIF1A, PKM, SAFB2, RAB5A, XPC, MYH14, NRAS, ECPAS, RPS18, HSPA4, STAT5B, VPS52, NAGLU, PPP1R12A, KRT2, EEF2, ADRM1, RAI14, RPL6, VPS33B, RPL36, UBA52, MAP2K3, ENO1, CCT7,
KRT10, LYZ, PRDX1, PSEN1, PSMB1, DBN1, FAM110B, MYH9, ACTG2
